Curated Gene Ontology annotations of one organism
Evidence codes: EXP inferred from experiment

extracellular region (cellular component, GO:0005576)
- P0DUC2 (Mu/omega-theraphotoxin-Mb1b): located in, EXP PMID:28475112
- P0DUC1 (Mu/omega-theraphotoxin-Mb1a): located in, EXP PMID:28475112

Organism: Monocentropus balfouri
